# negative regulation of CD4-positive, alpha-beta T cell differentiation

Organism: Rattus norvegicus
Source: Gene Ontology annotations
Aspect: biological process
Evidence codes: IEA electronic annotation; ISO sequence orthology; ISS sequence or structural similarity

Any process that stops, prevents, or reduces the frequency, rate, or extent of CD4-positive, alpha-beta T cell differentiation.

Genes annotated directly (4):
- Runx1 (RUNX family transcription factor 1): involved in, ISS; ISO
- Hmgb1 (high mobility group box 1): involved in, ISO
- Runx3 (RUNX family transcription factor 3): involved in, IEA; ISO
- Cbfb (core-binding factor subunit beta): involved in, ISO

Further genes annotated to more specific terms (23):
Zbtb7b, Ascl2, Bcl6, Foxp3, Cd69, Lgals1, Rc3h1, Tnfsf18, Smad7, Il2, Jak3, Stat5a, Pf4, Tnfsf4, Loxl3, Anxa1, Il4, Zc3h12a, Socs5, Hlx, Tbx21, Il4r, Rc3h2

Identifier: GO:0043371
Synonyms: down regulation of CD4-positive, alpha beta T cell differentiation; down-regulation of CD4-positive, alpha beta T cell differentiation; downregulation of CD4-positive, alpha beta T cell differentiation; negative regulation of CD4-positive T-cell differentiation; negative regulation of CD4-positive T-lymphocyte differentiation; negative regulation of CD4-positive, alpha beta T lymphocyte differentiation
Parent terms: is a regulation of CD4-positive, alpha-beta T cell differentiation; is a negative regulation of alpha-beta T cell differentiation; is a negative regulation of CD4-positive, alpha-beta T cell activation
Regulates: negatively regulates CD4-positive, alpha-beta T cell differentiation
Child terms with annotated genes: negative regulation of T-helper cell differentiation (23)
